Organism: Homo sapiens
Source: miEAA, miRWalk Diseases mature

microRNAs (2):
- hsa-miR-1-3p
- hsa-miR-29a-3p

microRNA set: Myotonic Dystrophy
